# METAP2

Organism: Homo sapiens
Source: Enrichr library BioPlex 2017
Set type: proteins that physically interact with the named protein or belong to its complex
Resource: http://bioplex.hms.harvard.edu/

Genes (25):
- ASB6 (ankyrin repeat and SOCS box containing 6)
- C1QB (complement C1q B chain)
- CCT3 (chaperonin containing TCP1 subunit 3)
- CCT7 (chaperonin containing TCP1 subunit 7)
- CUL5 (cullin 5)
- DDX28 (DEAD-box helicase 28)
- DLK2 (delta like non-canonical Notch ligand 2)
- FCRL2 (Fc receptor like 2)
- GNAS (GNAS complex locus)
- GPBP1L1 (GC-rich promoter binding protein 1 like 1)
- GRIA3 (glutamate ionotropic receptor AMPA type subunit 3)
- LILRB3 (leukocyte immunoglobulin like receptor B3)
- MECP2 (methyl-CpG binding protein 2)
- MRPL35 (mitochondrial ribosomal protein L35)
- NEMP1 (nuclear envelope integral membrane protein 1)
- PLIN5 (perilipin 5)
- PLPPR2 (phospholipid phosphatase related 2)
- PVR (PVR cell adhesion molecule)
- RGS2 (regulator of G protein signaling 2)
- SLC25A25 (solute carrier family 25 member 25)
- SUCLA2 (succinate-CoA ligase ADP-forming subunit beta)
- SUN2 (Sad1 and UNC84 domain containing 2)
- TMEM108 (transmembrane protein 108)
- TMEM213 (transmembrane protein 213)
- TNFRSF19 (TNF receptor superfamily member 19)
